GO term: CTP biosynthetic process
Species: Saccharomyces cerevisiae S288C
Database: Gene Ontology annotations
Description: The chemical reactions and pathways resulting in the formation of CTP, cytidine 5'-triphosphate.
Identifier: GO:0006241
Synonyms: CTP anabolism; CTP biosynthesis; CTP formation; CTP synthesis
Parent terms: is a nucleoside triphosphate biosynthetic process; is a pyrimidine ribonucleoside triphosphate biosynthetic process; is a pyrimidine ribonucleotide biosynthetic process; is a CTP metabolic process
Child terms with annotated genes: 'de novo' CTP biosynthetic process (2); CTP salvage (2)
Aspect: biological process
Evidence codes: IBA biological aspect of ancestor; IDA direct assay; IEA electronic annotation

Genes annotated directly (3):
- YNK1 (nucleoside diphosphate kinase): involved in, IEA
- URA7 (CTP synthase URA7): involved in, IDA PMID:8075080; IEA; IBA
- URA8 (CTP synthase URA8): involved in, IDA PMID:7559626; IEA; IBA

Further genes annotated to more specific terms (2):
- DAS2 (putative uridine kinase DAS2)
- URK1 (uridine kinase URK1)
